microRNA set: DDX42
Species: Homo sapiens
Database: miEAA, miRTarBase mature

microRNAs (16):
- hsa-miR-1-3p
- hsa-miR-10a-5p
- hsa-miR-1324
- hsa-miR-186-5p
- hsa-miR-345-5p
- hsa-miR-4287
- hsa-miR-4469
- hsa-miR-4685-3p
- hsa-miR-5088-3p
- hsa-miR-615-3p
- hsa-miR-670-5p
- hsa-miR-6734-3p
- hsa-miR-6752-3p
- hsa-miR-6867-3p
- hsa-miR-7113-3p
- hsa-miR-99a-5p
